Organism: Mus musculus
Source: miEAA, miRTarBase mature

microRNAs (2):
- mmu-miR-24-3p
- mmu-miR-541-5p

microRNA set: 5730559C18Rik
